Organism: Homo sapiens
Source: Harmonizome dataset HMDB Metabolites of Enzymes
Set type: metabolite
Association: protein-metabolite associations by manual literature curation
Measurement: association by literature curation

Genes (34):
- PLB1 (phospholipase B1)
- DGAT2 (diacylglycerol O-acyltransferase 2)
- CPT1B (carnitine palmitoyltransferase 1B)
- CETP (cholesteryl ester transfer protein)
- DGAT1 (diacylglycerol O-acyltransferase 1)
- APOC3 (apolipoprotein C3)
- LIPA (lipase A, lysosomal acid type)
- APOA4 (apolipoprotein A4)
- LIPF (lipase F, gastric type)
- MOGAT1 (monoacylglycerol O-acyltransferase 1)
- LIPG (lipase G, endothelial type)
- P4HB (prolyl 4-hydroxylase subunit beta)
- PNLIP (pancreatic lipase)
- CD36 (CD36 molecule (CD36 blood group))
- SLC27A1 (solute carrier family 27 member 1)
- CPT1A (carnitine palmitoyltransferase 1A)
- CES1 (carboxylesterase 1)
- PNLIPRP1 (pancreatic lipase related protein 1)
- PNPLA4 (patatin like domain 4, phospholipase and triacylglycerol lipase)
- LPL (lipoprotein lipase)
- APOE (apolipoprotein E)
- PNLIPRP2 (pancreatic lipase related protein 2 (gene/pseudogene))
- CPT2 (carnitine palmitoyltransferase 2)
- APOB (apolipoprotein B)
- LIPC (lipase C, hepatic type)
- MTTP (microsomal triglyceride transfer protein)
- MGLL (monoglyceride lipase)
- LIPE (lipase E, hormone sensitive type)
- PNPLA3 (patatin like domain 3, 1-acylglycerol-3-phosphate O-acyltransferase)
- APOA5 (apolipoprotein A5)
- APOA1 (apolipoprotein A1)
- MOGAT3 (monoacylglycerol O-acyltransferase 3)
- CEL (carboxyl ester lipase)
- MOGAT2 (monoacylglycerol O-acyltransferase 2)

Gene list: TG(20:0/18:3(9Z,12Z,15Z)/20:2n6)
Link: http://www.hmdb.ca/metabolites/HMDB46088
